Compounds and their targets, DrugCentral
Organism: Enterobacter cloacae

avibactam: Beta-lactamase (ampC; inhibitor; mechanism of action; pKd 8.155; enzyme)
benzylpenicillin: Beta-lactamase (ampC; pIC50 5.44; enzyme)
benzylpenicillin: Beta-lactamase (ampC; pIC50 5.44; enzyme)
clavulanic acid: Beta-lactamase (Q59401; pIC50 4; enzyme)
clavulanic acid: Beta-lactamase (ampC; pKd 6.4; enzyme)
quercetin: Beta-lactamase (ampC; pIC50 4.07; enzyme)
quercetin: Beta-lactamase (ampC; pIC50 4.07; enzyme)
sulbactam: Beta-lactamase (ampC; pIC50 6; enzyme)
tazobactam: Beta-lactamase (Q59401; pIC50 5.47; enzyme)
tazobactam: Beta-lactamase (ampC; pIC50 7; enzyme)
tazobactam: Beta-lactamase (blaTEM-1; pIC50 7.22; enzyme)
tazobactam: IMI-1; IMI-1 carbapenemase (imiA; pIC50 7.52; enzyme)
